nuclear inclusion body
Macaca mulatta, Gene Ontology annotations

An intranuclear focus at which aggregated proteins have been sequestered.

Identifier: GO:0042405
Parent terms: is a inclusion body; part of nucleus
Aspect: cellular component
Evidence codes: IEA electronic annotation

Genes annotated directly: located in, IEA (9):
- NBN (nibrin)
- ATXN1 (ataxin 1)
- SLF1 (SMC5-SMC6 complex localization factor 1)
- NXF1 (nuclear RNA export factor 1)
- RAD18 (RAD18 E3 ubiquitin protein ligase)
- RANBP2 (RAN binding protein 2)
- NUP153 (nucleoporin 153)
- TPR (translocated promoter region, nuclear basket protein)
- NUP98 (nucleoporin 98 and 96 precursor)
